Hepatitis C
Homo sapiens, Enrichr library PhenGenI Association 2021

Set type: genes mapped to variants associated with a trait
Resource: https://www.ncbi.nlm.nih.gov/gap/phegeni

Genes (28):
- ARG1 (arginase 1)
- ATRN (attractin)
- BTNL2 (butyrophilin like 2)
- GLT8D2 (glycosyltransferase 8 domain containing 2)
- HIPK3 (homeodomain interacting protein kinase 3)
- HLA-DRA (major histocompatibility complex, class II, DR alpha)
- IRX1P1 (iroquois homeobox 1 pseudogene 1)
- KIAA1549L (KIAA1549 like)
- LINC00525 (long independently transcribed non-coding RNA 525)
- LINC01508 (long independently transcribed non-coding RNA 1508)
- LINC02902 (long independently transcribed non-coding RNA 2902)
- MAP1LC3BP1 (microtubule associated protein 1 light chain 3 beta pseudogene 1)
- MERTK (MER proto-oncogene, tyrosine kinase)
- MIR3616 (microRNA 3616)
- MTND2P7 (MT-ND2 pseudogene 7)
- OXTR (oxytocin receptor)
- PITPNC1 (phosphatidylinositol transfer protein cytoplasmic 1)
- RNF7 (ring finger protein 7)
- RPL21P67 (ribosomal protein L21 pseudogene 67)
- RPL26P34 (ribosomal protein L26 pseudogene 34)
- RPS15AP19 (ribosomal protein S15a pseudogene 19)
- SDK2 (sidekick cell adhesion molecule 2)
- SLC24A2 (solute carrier family 24 member 2)
- ST3GAL1 (ST3 beta-galactoside alpha-2,3-sialyltransferase 1)
- TSBP1 (testis expressed basic protein 1)
- TULP1 (TUB like protein 1)
- UBE2V1P1 (UBE2V1 pseudogene 1)
- ZMYND8 (zinc finger MYND-type containing 8)
